Organism: Homo sapiens
Source: Harmonizome dataset DGIdb Drug Targets 2026
Set type: drug
Association: protein-drug associations by data aggregation and curation
Measurement: association by data aggregation

Genes (7):
- TXK (TXK tyrosine kinase)
- TEC (tec protein tyrosine kinase)
- BMX (BMX non-receptor tyrosine kinase)
- ITK (IL2 inducible T cell kinase)
- BLK (BLK proto-oncogene, Src family tyrosine kinase)
- BTK (Bruton tyrosine kinase)
- JAK3 (Janus kinase 3)

Gene list: PRN694
Link: https://dgidb.org/results?searchType=drug&searchTerms=PRN694
